Organism: Canis lupus familiaris
Source: Gene Ontology annotations
Aspect: molecular function
Evidence codes: IEA electronic annotation

Genes annotated directly: enables, IEA (20):
- GUCY1A2 (guanylate cyclase 1 soluble subunit alpha 2)
- ADCY3 (adenylate cyclase 3)
- A0A8I3PI79
- GUCY2F (guanylate cyclase 2F, retinal)
- GUCY1A1 (guanylate cyclase 1 soluble subunit alpha 1)
- GUCY2D (guanylate cyclase 2D, retinal)
- ADCY1 (adenylate cyclase 1)
- BST1 (bone marrow stromal cell antigen 1)
- GUCY2C (guanylate cyclase 2C)
- ADCY8 (adenylate cyclase 8)
- GUCY1B1 (guanylate cyclase 1 soluble subunit beta 1)
- ADCY6 (adenylate cyclase 6)
- ADCY7 (adenylate cyclase 7)
- NPR1 (natriuretic peptide receptor 1)
- ADCY9 (adenylate cyclase 9)
- NPR2 (natriuretic peptide receptor 2)
- CD38 (CD38 molecule)
- ADCY5 (adenylate cyclase 5)
- ADCY2 (adenylate cyclase 2)
- ADCY4 (adenylate cyclase 4)

Further genes annotated to more specific terms (8):
A0A8I3NAZ1, A0A8I3NGE7, ADCY10, MOCS1, RNASET2, TKFC, TSEN2, TSEN34

GO term: phosphorus-oxygen lyase activity
Catalysis of the cleavage of a phosphorus-oxygen bond by other means than by hydrolysis or oxidation, or conversely adding a group to a double bond.
Identifier: GO:0016849
Parent terms: is a lyase activity
Child terms with annotated genes: tRNA-intron lyase activity (2); adenylate cyclase activity (17); guanylate cyclase activity (11); ribonuclease T2 activity (1); FAD-AMP lyase (cyclizing) activity (1); cyclic pyranopterin monophosphate synthase activity (1)
